Organism: Canis lupus familiaris
Source: Gene Ontology annotations
Aspect: biological process
Evidence codes: IEA electronic annotation; ISS sequence or structural similarity

Genes annotated directly (1):
- ADRB2 (adrenoceptor beta 2): involved in, IEA; ISS

Genes annotated directly: involved in, IEA (7):
- HSF4 (heat shock transcription factor 4)
- ATP5IF1 (ATP synthase inhibitory factor subunit 1)
- NUPR1 (nuclear protein 1, transcriptional regulator)
- PPP1R10 (protein phosphatase 1 regulatory subunit 10)
- PDPK1 (3-phosphoinositide dependent protein kinase 1)
- HAND2 (heart and neural crest derivatives expressed 2)
- GATA4 (GATA binding protein 4)

GO term: negative regulation of cardiac muscle cell apoptotic process
Any process that decreases the rate or extent of cardiac cell apoptotic process, a form of programmed cell death induced by external or internal signals that trigger the activity of proteolytic caspases whose actions dismantle a cardiac muscle cell and result in its death.
Identifier: GO:0010667
Synonyms: down regulation of cardiac muscle cell apoptosis; down-regulation of cardiac muscle cell apoptosis; downregulation of cardiac muscle cell apoptosis
Parent terms: is a negative regulation of striated muscle cell apoptotic process; is a regulation of cardiac muscle cell apoptotic process
Regulates: negatively regulates cardiac muscle cell apoptotic process
